Relations of Homo sapiens ZNF214 in curated interaction databases, through Pathway Commons

ZNF214 interacts with ANKS3 (IntAct/BioGRID) [PMID 28514442, 33961781]; CBX6 (IntAct/BioGRID) [PMID 28514442, 33961781]; CENPB (IntAct/BioGRID) [PMID 28514442, 33961781]; HNF4A (BIND) [PMID 14988562]; LRP4 (IntAct/BioGRID) [PMID 28514442, 33961781]; MTCL3 (IntAct/BioGRID) [PMID 28514442]; NEK7 (IntAct/BioGRID) [PMID 28514442]; RBM11 (IntAct) [PMID 35914814]; SMARCAD1 (IntAct/BioGRID) [PMID 28514442, 33961781]; TOPORS (IntAct/BioGRID) [PMID 28514442, 33961781]; TRIM37 (IntAct/BioGRID) [PMID 28514442]; TRIM39 (IntAct/BioGRID) [PMID 28514442]; TSKS (BioGRID) [PMID 33961781]; USP34 (IntAct/BioGRID) [PMID 28514442, 33961781]; ZC3H18 (IntAct/BioGRID) [PMID 28514442, 33961781].